microRNA set: WP702 metapathway biotransformation
Species: Homo sapiens
Database: miEAA, miRWalk Pathways mature

microRNAs (78):
hsa-let-7a-5p, hsa-let-7b-5p, hsa-let-7c-5p, hsa-let-7d-5p, hsa-let-7e-5p, hsa-let-7f-5p, hsa-miR-1-3p, hsa-miR-103a-2-5p, hsa-miR-103a-3p, hsa-miR-106a-5p, hsa-miR-107, hsa-miR-10a-5p, hsa-miR-122-5p, hsa-miR-1226-3p, hsa-miR-1229-3p, hsa-miR-124-3p, hsa-miR-125b-5p, hsa-miR-1301-3p, hsa-miR-130b-3p, hsa-miR-132-3p, hsa-miR-133a-3p, hsa-miR-142-3p, hsa-miR-145-5p, hsa-miR-148b-3p, hsa-miR-149-5p,
hsa-miR-152-3p, hsa-miR-155-5p, hsa-miR-15b-5p, hsa-miR-16-5p, hsa-miR-17-3p, hsa-miR-17-5p, hsa-miR-181a-5p, hsa-miR-183-5p, hsa-miR-185-5p, hsa-miR-186-5p, hsa-miR-18a-3p, hsa-miR-192-5p, hsa-miR-193b-3p, hsa-miR-196a-5p, hsa-miR-197-3p, hsa-miR-199a-5p, hsa-miR-19b-3p, hsa-miR-20a-5p, hsa-miR-21-5p, hsa-miR-215-5p, hsa-miR-221-3p, hsa-miR-24-3p, hsa-miR-25-3p, hsa-miR-26b-5p, hsa-miR-27b-3p,
hsa-miR-296-3p, hsa-miR-30a-5p, hsa-miR-31-5p, hsa-miR-320a-3p, hsa-miR-331-3p, hsa-miR-335-5p, hsa-miR-340-3p, hsa-miR-340-5p, hsa-miR-342-5p, hsa-miR-34a-5p, hsa-miR-375-3p, hsa-miR-422a, hsa-miR-484, hsa-miR-488-3p, hsa-miR-488-5p, hsa-miR-513a-3p, hsa-miR-590-3p, hsa-miR-615-3p, hsa-miR-631, hsa-miR-652-3p, hsa-miR-7-5p, hsa-miR-744-5p, hsa-miR-9-5p, hsa-miR-92a-3p, hsa-miR-92b-3p,
hsa-miR-93-5p, hsa-miR-96-5p, hsa-miR-98-5p
